UNC50 (Homo sapiens): relations recorded in MSigDB transcription factor motif sets

UNC50 has its expression controlled by ELK1; ESRRA; GTF3A; JUN; LHX3; MEF2A; PRRX2; TCF3; VSX1; ZEB1.